Organism: Rattus norvegicus
Source: Gene Ontology annotations
Aspect: biological process
Evidence codes: ISO sequence orthology

Genes annotated directly (3):
- Fgf8 (fibroblast growth factor 8): acts upstream of or within, ISO
- Fuz (fuzzy planar cell polarity protein): acts upstream of or within, ISO
- Gli3 (GLI family zinc finger 3): acts upstream of or within, ISO

GO term: larynx morphogenesis
The process in which the larynx is generated and organized. The larynx is a continuation of the pharynx that is involved in breathing, sound production, and protecting the trachea against food aspiration.
Identifier: GO:0120223
Synonyms: laryngeal morphogenesis
Parent terms: is a animal organ morphogenesis; part of larynx development
